Organism: Xenopus laevis
Source: Gene Ontology annotations
Aspect: molecular function
Evidence codes: IEA electronic annotation

Genes annotated directly: enables, IEA (5):
- crtc3.L (CREB regulated transcription coactivator 3 L homeolog)
- crtc1.S (CREB regulated transcription coactivator 1 S homeolog)
- crtc2.S (CREB regulated transcription coactivator 2 S homeolog)
- crtc3.S (CREB regulated transcription coactivator 3 S homeolog)
- crtc1.L (CREB regulated transcription coactivator 1 L homeolog)

GO term: cAMP response element binding protein binding
Binding to a cAMP response element binding protein (a CREB protein).
Identifier: GO:0008140
Synonyms: 3',5' cAMP response element binding protein binding; 3',5'-cAMP response element binding protein binding; adenosine 3',5'-cyclophosphate response element binding protein binding; CREB binding; cyclic AMP response element binding protein binding
Parent terms: is a DNA-binding transcription factor binding
